ZNF416 (Homo sapiens): relations recorded in curated interaction databases

ZNF416 interacts with CENPB (IntAct/BioGRID) [PMID 28514442]; PGK2 (IntAct/BioGRID) [PMID 28514442, 33961781]; TRIM28 (IntAct/BioGRID) [PMID 28514442, 33961781]; TRIM37 (IntAct/BioGRID) [PMID 28514442]; TRIM39 (IntAct/BioGRID) [PMID 28514442, 33961781]; TUBA3C (IntAct/BioGRID) [PMID 28514442, 33961781]; TUBA3D (IntAct) [PMID 28514442]; VIRMA (BioGRID) [PMID 29507755]; ZNF211 (IntAct/BioGRID) [PMID 28514442, 33961781].